# RNA polymerase II CTD heptapeptide repeat S5 phosphatase activity

Organism: Homo sapiens
Source: Gene Ontology annotations
Aspect: molecular function
Evidence codes: IDA direct assay

Catalysis of the reaction: RNA polymerase II large subunit CTD heptapeptide repeat--phospho-L-serine (consensus YSPTSPS)(position 5) + H2O = RNA polymerase II large subunit + phosphate.

Genes annotated directly (2):
- PPP2CA (protein phosphatase 2 catalytic subunit alpha): enables, IDA (has input POLR2A; occurs in chromatin) PMID:33243860; IDA (has input POLR2A; occurs in chromatin) PMID:34004147
- PPP1CA (protein phosphatase 1 catalytic subunit alpha): enables, IDA (has input UniProtKB:P08775) PMID:33264625

Identifier: GO:0180007
Synonyms: RNA polymerase II C-terminal domain S5 phosphatase activity
Parent terms: is a RNA polymerase II CTD heptapeptide repeat phosphatase activity
